Organism: Homo sapiens
Source: Harmonizome dataset DisGeNET Gene-Disease Associations
Set type: disease
Association: gene-disease associations curated from genetic association studies
Measurement: genetic association by data aggregation from genome-wide association and other genetic association studies

Genes (14):
RAG1, CIITA, DAXX, CD3E, SDHD, CD247, RFXAP, ATRX, RFX5, EPCAM, CD3D, MYO5B, RAG2, RFXANK

Gene list: Protracted Diarrhea
Link: https://www.disgenet.org/browser/0/1/0/C0473133
